NFATC2
Homo sapiens, miEAA, miRTarBase mature

microRNAs (26):
hsa-miR-1183, hsa-miR-184, hsa-miR-4700-3p, hsa-miR-8485, hsa-miR-489-3p, hsa-miR-20b-3p, hsa-miR-514a-3p, hsa-miR-496, hsa-miR-7157-5p, hsa-miR-6504-3p, hsa-miR-4512, hsa-miR-466, hsa-miR-1304-3p, hsa-miR-4672, hsa-miR-3157-5p, hsa-miR-3941, hsa-miR-603, hsa-miR-4310, hsa-miR-6760-3p, hsa-miR-526b-5p, hsa-miR-5571-5p, hsa-miR-451b, hsa-miR-129-5p, hsa-miR-514b-3p, hsa-miR-1208,
hsa-miR-10a-3p
